microRNA set: profilin binding
Species: Homo sapiens
Database: miEAA, miRPathDB GO Molecular function mature

microRNAs (3):
hsa-miR-2467-5p, hsa-miR-4776-3p, hsa-miR-99b-3p
